mRNA 3'-end processing
Homo sapiens, Harmonizome dataset GO Biological Process Annotations 2023

Any process involved in forming the mature 3' end of an mRNA molecule. (Gene Ontology, GO_0031124)

Link: http://amigo.geneontology.org/amigo/term/GO_0031124
Set type: biological process
Association: gene-biological process associations from curated gene annotations
Measurement: association by literature curation

Genes (41):
AHCYL1 APP CDC73 CPSF1 CPSF2 CPSF3 CPSF4 CPSF4L CPSF6 CPSF7 CSTF2 CSTF2T CSTF3 GRSF1 HEXIM1 LEO1 LSM10 LSM11 MBLAC1 MTPAP NCBP1 NCBP2 NUDT21 PABPC1 PAPOLA
PAPOLB PAPOLG PCF11 PEX2 RPRD1A RPRD1B RPRD2 SCAF8 SLBP SSU72 SYMPK TENT2 TENT4B TUT1 WDR33 ZNF473
